# positive regulation of tyrosine phosphorylation of STAT protein

Organism: Rattus norvegicus
Source: Gene Ontology annotations
Aspect: biological process
Evidence codes: ISS sequence or structural similarity

Any process that activates or increases the frequency, rate or extent of the introduction of a phosphate group to a tyrosine residue of a STAT (Signal Transducer and Activator of Transcription) protein.

Genes annotated directly: involved in, ISS (5):
- Hes1 (hes family bHLH transcription factor 1)
- Jak2 (Janus kinase 2)
- Csf1r (colony stimulating factor 1 receptor)
- Arl2bp (ARF like GTPase 2 binding protein)
- Erbb4 (erb-b2 receptor tyrosine kinase 4)

Identifier: GO:0042531
Synonyms: up regulation of tyrosine phosphorylation of STAT protein; up-regulation of tyrosine phosphorylation of STAT protein; upregulation of tyrosine phosphorylation of STAT protein
Parent terms: is a regulation of tyrosine phosphorylation of STAT protein; is a positive regulation of peptidyl-tyrosine phosphorylation
Regulates: positively regulates tyrosine phosphorylation of STAT protein
